Organism: Homo sapiens
Source: Orphanet rare diseases and associated genes

Associated genes (1):
- DHFR (dihydrofolate reductase): disease-causing germline mutation(s), PMID:21310276 PMID:21310277

Disease: Constitutional megaloblastic anemia with severe neurologic disease
Identifier: ORPHA:319651
Parent terms: is a Disorder of folate metabolism and transport; is a Neurometabolic disease; is a Other metabolic disease with epilepsy; is a Constitutional megaloblastic anemia due to folate metabolism disorder
